Compounds and their targets, Probes & Drugs
Organism: Homo sapiens

PD190757: SCN9A (biochemical pActivity 6.11)
PD190764: SCN9A (biochemical pActivity 6.11)
PD190765: SCN9A (biochemical pActivity 6.11)
PD190909: SCN9A (biochemical pActivity 6.11)
PD191046: SCN9A (biochemical pActivity 6.11)
PD191397: SCN9A (biochemical pActivity 6.11)
PD191882: SCN9A (biochemical pActivity 6.11); SCN1A (biochemical pActivity 5.36); SCN5A (biochemical pActivity 5.15)
PD189832: SCN9A (biochemical pActivity 6.11; cellular pActivity 6.11)
PD191513: SCN9A (biochemical pActivity 6.11; cellular pActivity 6.11)
PD192141: SCN9A (biochemical pActivity 6.11; cellular pActivity 6.11)
PD189543: SCN9A (biochemical pActivity 6.12)
PD190537: SCN9A (biochemical pActivity 6.12)
PD191045: SCN9A (biochemical pActivity 6.12)
PD190216: SCN9A (biochemical pActivity 6.12; cellular pActivity 6.12)
PD189194: SCN9A (biochemical pActivity 6.13)
PD189466: SCN9A (biochemical pActivity 6.13)
PD190547: SCN9A (biochemical pActivity 6.13)
PD190768: SCN9A (biochemical pActivity 6.13)
PD190907: SCN9A (biochemical pActivity 6.13)
PD191172: SCN9A (biochemical pActivity 6.13)
PD191294: SCN9A (biochemical pActivity 6.13)
PD191405: SCN9A (biochemical pActivity 6.13)
PD189854: SCN9A (biochemical pActivity 6.13; cellular pActivity 6.13)
PD191740: SCN9A (biochemical pActivity 6.13; cellular pActivity 6.13)
PD191954: SCN9A (biochemical pActivity 6.13; cellular pActivity 6.13)
PD191983: SCN9A (biochemical pActivity 6.13; cellular pActivity 6.13)
PD189069: SCN9A (biochemical pActivity 6.13; cellular pActivity 6.13); SCN10A (biochemical pActivity 5.91; cellular pActivity 5.91)
PD190915: SCN9A (biochemical pActivity 6.14)
PD191055: SCN9A (biochemical pActivity 6.14)
PD191403: SCN9A (biochemical pActivity 6.14)
PD191404: SCN9A (biochemical pActivity 6.14)
PD189581: SCN9A (biochemical pActivity 6.14; cellular pActivity 6.14)
PD192347: SCN9A (biochemical pActivity 6.14; cellular pActivity 6.14)
PD191691: SCN9A (biochemical pActivity 6.14; cellular pActivity 6.14); CYP3A4 (biochemical pActivity 5.14)
PD189669: SCN9A (biochemical pActivity 6.15)
PD190042: SCN9A (biochemical pActivity 6.15)
PD190663: SCN9A (biochemical pActivity 6.15)
PD191053: SCN9A (biochemical pActivity 6.15)
PD191054: SCN9A (biochemical pActivity 6.15)
PD191878: SCN9A (biochemical pActivity 6.15); SCN1A (biochemical pActivity 6.1); SCN5A (biochemical pActivity 5.96)
